Set: HS737T
Species: Homo sapiens
Database: Harmonizome dataset CCLE Cell Line Gene Expression Profiles
Description: disease: giant cell sarcoma (Cell Line Ontology, CLO_0004083)
Set type: cell line
Association: gene-cell line associations by differential expression of gene across cell lines
Measurement: gene expression by microarray

High expression (277):
ITGA11, TOM1, AK5, VSTM4, ATP10A, MMP2, CTSK, COL6A1, ASPN, KRTAP1-1, SGCD, KRTAP2-2, BGN, TPRG1L, KRTAP1-5, EFEMP2, EPHA5, ADAMTS2, PLA2G15, RRAGC, TPP1, INTU, SLC39A13, LRP10, VN1R5,
NTM, RAB23, ADAMTSL1, GDF5, PODN, PGBD3, CORIN, POSTN, SYNC, LEP, COL1A2, CERCAM, KCNK2, SLC14A1, THBS2, CHSY3, GAS6, HAPLN1, SMPD1, SIDT2, ITGBL1, FAP, TAGLN, JCAD, CEMIP,
P4HA3, SYDE1, ACAN, SEC31A, TPST2, CTSB, RAPH1, ECM2, SPCS3, HOXC8, CCDC80, IGIP, ARSB, STX12, TBC1D19, CDH11, IDUA, RHBDF1, PAMR1, ACTA2, WNT5B, NTF3, VEGFB, RCN3, SSC5D,
STAT4, SUMF1, CMKLR1, MYL9, SGSH, TMEM119, SEL1L2, PEA15, ELN, CCDC92, MFGE8, ARMH4, ERCC6, CREB3L1, ARMC9, CNTN3, TK2, NAGLU, C11orf87, LRRN4CL, TBCK, DORIP1, CPQ, BST1, CALHM5,
COL5A3, LMOD1, PEAK1, CDK15, ENPP1, NKAPL, PTTG1IP, CYB5R3, COL1A1, HSPB7, SULF1, SCARF2, HECW2, IL17D, COL11A1, LRRC32, ENG, FN1, DDAH1, LINC02381, TMEM115, PLEKHF1, ANO10, COL6A2, AZGP1P1,
FIG4, ERMN, KCTD10, GREM2, TM4SF20, SGIP1, ABI3BP, DYRK3, ACTC1, SERAC1, METTL22, SUGCT, SPOCD1, INSRR, DCUN1D3, COL10A1, CLIP3, LRRC15, BBS9, FRMD6, PDGFRB, NUCB1, FOLR3, TMEM200A, GNPTG,
SLC31A2, ZNF449, PARVA, MEGF6, SLC35B3, COMP, NAGK, RPS6KA2, ZBTB47, MRGPRF, STOML1, LRRC2, EPG5, LARP6, TRIM32, C1GALT1, LRP1, FGF7, ZSWIM8, NGF, HOXD3, COL6A6, PLCD1, PODNL1, SCP2D1,
PDLIM5, HOXC5, PCGF5, LTBP2, KCTD20, SH3PXD2A, RIMS1, SCUBE3, COPZ2, MAP3K7CL, CLDN14, PRKG1, ANGPTL1, LARGE1, RAB11FIP5, MEF2A, LATS2, GALNT5, DACT1, MAN2B2, CALD1, THAP8, DDR2, WNT16, HSPB6,
TCF21, RNH1, CCIN, PLXDC1, ECM1, BCL2L2, KCTD21, EVA1B, LIMS2, METRNL, SERF2, STC2, ARMCX3, DAB2, SHISA4, SPATA18, ZNF668, MFAP2, FNDC1, MYOZ2, RFNG, MCOLN1, ASB5, HTR2B, ZFYVE1,
PTPRG, ITGA10, LOX, CAMTA2, FYCO1, MXRA7, OLFML3, OPTN, ELFN1, SLC38A7, PRELP, ARMCX2, MMP14, SOCS5, TIMP3, CHPF, GLMP, LMCD1, SPMIP8, SNX33, GREM1, ANKRD29, PLXNA3, B3GALT2, EMILIN1,
BAALC, GRAMD2B, NDEL1, MANBA, MFAP5, HTRA1, SIL1, CLEC3B, C5AR2, NFATC4, PHETA2, TCEAL3, TBX15, EHD2, IGFBP4, YIF1B, VAT1, MAB21L2, POFUT2, DNAJB4, PLAC9, DCN, HTR1F, TCTA, IL26,
KRT34, NRBF2

Low expression (602):
TAS2R4, PCDHGA1, HAUS5, NTS, SIGLEC10, TRAV34, MIOX, RPS6KA5, CXCL10, MTCP1, H2AC17, PRR11, UNC13C, CALHM1, DNA2, GH2, LMO1, AUNIP, ATAD5, POU2F1, DEPDC1B, CALHM4, HNRNPH1, BICDL1, GCSAML,
NLRP11, KCNB2, TROAP, H2BW2, MCM8, PTGES3, GFRA4, CENPH, VGLL2, POU3F3, CIMIP2C, IKZF3, LOC100506557, KRT77, RPA3, TMEM79, ZNF467, FANCD2, OPRL1, LRGUK, GLP2R, RBBP4, SAFB, DHODH, DMP1,
KNTC1, CENPQ, TMEM239, NUSAP1, CDK2, DDX18, MCM7, SEMG1, LIG1, TIE1, CCNF, SPMAP1, DNASE1, ZPLD1, ORM2, ITGB3BP, YPEL1, SLC25A10, EZH2, CHAF1A, BLM, EXOSC5, LIN9, GINS1, TARDBP,
NCAPD2, BRCA1, POLQ, LCN10, FER1L5, HMGB2, E2F1, PFDN6, SHE, FAAP24, ZKSCAN2, MKI67, KIF22, LECT2, SNHG1, CD33, SEPTIN7P2, NASP, CEP72, RBM15, GNG13, BUB1B, AZU1, CNOT6, KIF4A,
EFCAB12, GSTCD, MND1, TICRR, SSRP1, EPB41, CNTD1, CDC25C, KIF2C, HMMR, H1-6, CHRNA10, ATL2, OTX1, SPATA12, NEK2, ADM5, CCNB2, EWSR1, SLC7A10, EXOSC2, BORA, SGO1, KIF15, RPS21,
RFC2, FAM215A, FAU, LCN15, ASF1B, CHTF18, MAGEB4, BUB1, BCL2L11, RNPS1, NCAPG2, HPRT1, USP37, LOC100130458, GINS4, HOXB1, TMPO, KRT78, MYCN, CDK1, QTRT2, LMNB1, LOC284648, BRDT, TRA2B,
SRSF1, CENPA, C19orf48P, NT5M, CDT1, NCAPH, CDCA8, SUV39H1, MCM10, RBM33, PLK4, CLCN2, PCK1, DSN1, RPS6KA1, KIF14, NDC1, C10orf95, FANCA, CDC20, FLT3, ZBTB46, RFC5, CEP85, SLC22A24,
CTDSPL2, CDC25A, FCER1A, CDCA5, PPAT, GLRA1, TACC3, EDAR, PIGA, ANXA13, FANCC, TOP2A, NEMP1, ESPL1, PTTG3P, KIF20B, NUP155, WDR74, RBMX, PHF6, DDX11, FKBP4, MAD2L1, TRAT1, KIFC1,
FBXO45, AURKA, RNASEH2A, OR6B1, SASS6, AFDN-DT, ERI2, KRT12, RFWD3, RAD54B, SPAG5, ATAD2, OR10A4, LEAP2, PKMYT1, NUP85, NUP160, FAM117B, CIT, RSPO1, C20orf96, MCM3, NPVF, SPATC1, LBR,
POLR2D, TAF8, MSL2, MIS18BP1, ZBTB7C, ARL6IP6, FANCI, CDSN, BIRC5, EXO1, AURKB, CIAO2A, CCNA2, CRISP3, GFRA3, NUP205, ARL6IP1, TCERG1, SLC6A4, HASPIN, OIP5, TMEM97, SPC25, RFC3, CWF19L1,
RBM14, CEP20, SMC4, MIS18A, ARHGAP6, HIC2, PANX3, TTF2, HJURP, ARHGAP19, MYH15, CEP152, UCN3, MCM4, CCDC138, PCDHA3, PPM1G, MYBL2, UBE2T, POLA1, RAD51AP1, LOC100507599, SBK1, FGF12, TTC32,
CDC45, GABRG1, SLC25A5-AS1, ZWINT, LOC100507501, TIMELESS, SLCO2B1, DLX4, ESCO2, PNN, U2SURP, RPS16, IMMP1L, PTTG1, XPO1, SPATA31D1, FAM76B, CDC7, TTK, POLD1, INSM2, MTFR2, TPX2, RACGAP1, RIMKLA,
GTSE1, SKP2, RFC4, LOC400548, HECW1, TVP23A, NFE2, NT5C3A, FBXO5, GINS3, CPA5, SRSF9, LOC400655, RPL11, GTF3C5, MTF2, MARS2, NCAPG, COA1, ASGR1, HNRNPA3, MCM5, RMI1, TP63, NUF2,
STKLD1, CCNB1, TUSC7, ACYP1, FBL, PILRB, CCDC142, DBF4, BCORL1, GMNN, ARHGDIG, FCRL5, CENPM, LOC284865, RUVBL1, SFPQ, LOC100505478, PARD6B, KIF11, ERH, ZGRF1, MDC1, PRR29, FAT2, PCNA,
SNRNP200, ATCAY, CKAP2L, PSMB3, TOPBP1, CCDC77, RAD54L, RRM2, TET3, SP4, CDC6, SELENOI, F5, CKS2, CDKN3, FGG, AFDN, PTK6, ASXL3, ZNF107, RBMXL2, RAD9A, JPH1, DTL, NCAPD3,
ACP4, PABIR2, ADAM20, SHMT1, PNPT1, LMNB2, PLCXD3, GIMAP4, RMI2, RCC1, STIL, MUC4, AMELX, XRCC1, CHKA, FEN1, UMPS, SSH2, ENKUR, LCA5L, QRFPR, RASGEF1C, MCM2, PRIM1, ANKAR,
LINC02905, FLJ31356, TTC28-AS1, HMGB3P1, LOC644656, SNHG20, CTNND2, FIRRM, PRB1, PPIH, POLG2, MUTYH, EPHA8, SLC25A5, ZNF252P-AS1, LOC100507443, ARMC3, NOP16, KCNV1, SRSF2, AK2, HIRIP3, CLSPN, TUBD1, CENPK,
IL17F, DPH2, NUP107, POLE, SOX8, FOXRED1, PRC1, LOC100288637, COQ8A, SMC2, PAX7, FAM209B, POLR2I, ATP1A1-AS1, TFAP2B, MGC16142, COX8A, ORC6, PPTC7, PARP2, TONSL, LOC100289230, PA2G4, CLCA1, MRPL21,
DPEP3, PAXIP1, UBD, H4C3, FLVCR1, SNRPF, PIK3C2B, MS4A8, MADCAM1, H2AZ1, TDRD6, PLA2G10, ABHD3, NDUFB11, TBC1D31, LAG3, TRPC7, FANCG, NUP35, SNRPD2, PARPBP, FANCL, ASPM, MED6, LRP8,
GABRA3, KRTAP1-3, SCN4B, NOLC1, FCN1, PPP2CA, EIF4A3, UBE2C, ZNF474, SPN, NEIL3, ARHGEF39, CKAP5, LENEP, ABCG5, BARD1, SRPK1, LOC286059, ORC2, LSM2, ENSA, RAD21, TPRKB, LRRC10B, BRCA2,
TAF4, CYP2C8, DEPDC1, CYRIB, CYP4F12, PCLAF, SLCO4A1, RPL35A, KIF23, MMP10, AP1G2, PPP6R3, PARP1, CENPU, DCAF7, TBXT, ENDOU, SP3, CDCA2, LOC100506473, HNRNPA2B1, POLE2, RUNDC3A, LOC100507564, TREML2,
HAUS8, FIGNL1, SACK1D, ALYREF, ENAM, KIF20A, DPY19L1P1, HSPA12B, HNRNPM, FOXM1, CEP55, PRP4K, RBL1, CDCA4, FANCB, PKHD1L1, GTF2E1, CENPW, ENTREP2, LOC100652911, GRAP2, DDIAS, DDX55, HROB, E2F8,
ORC1, HNRNPR, DKC1, TMEM235, GTF3C3, KCNK9, CASP2, GINS2, LOC100507283, DCT, DKFZp451B082, LSM5, SPEN-AS1, RPS24, CPAP, CREB3L4, C12orf60, SLIRP, TFAM, DNAH2, TRIP13, LINC00471, DLGAP5, PAPOLG, C11orf42,
NR5A1, POLR3K, WBP11, ILF3, BMP5, ANKZF1, KCND1, TTC16, RUVBL2, ALOX5, NOPCHAP1, CENPE, JPT2, HMGB1, NMBR, TEX13B, LOC284578, KRABD1-AS1, NUDT21, GRPR, C11orf40, CHRNA5, L2HGDH, COL28A1, FAM186A,
NDUFB4, LOC283914
